glycogen storage disease IV
Caenorhabditis elegans, Alliance of Genome Resources disease annotations

A glycogen storage disease that has material basis in homozygous or compound heterozygous mutation in the GBE1 gene, which encodes the glycogen branching enzyme, on chromosome 3p12.

Identifier: DOID:2750
Synonyms: amylopectinoses; amylopectinosis; Andersen's Disease; Andersen Disease; Brancher deficiencies; Brancher Deficiency
Parent terms: is a autosomal recessive disease; is a glycogen storage disease
Evidence codes: IEA electronic annotation

Associated genes (1):
- T04A8.7 (1,4-alpha-glucan branching enzyme): implicated via orthology, IEA based on GBE1 (Hsa), GLC3 (Sce), Gbe1 (Mmu)
